Organism: Mus musculus
Source: miEAA, GO Annotations indirect mature

microRNAs (2):
- mmu-miR-30e-5p
- mmu-miR-136-5p

microRNA set: regulation of cell projection assembly (GO:0060491)
